Relations of Homo sapiens CMTM5 in curated interaction databases, through Pathway Commons

CMTM5 interacts with AACS (IntAct/BioGRID) [PMID 25416956]; ABCB8 (BioGRID) [PMID 33961781]; ABCC1 (BioGRID) [PMID 33961781]; ABCC10 (BioGRID) [PMID 33961781]; ABCC4 (BioGRID) [PMID 33961781]; ABCD1 (BioGRID) [PMID 33961781]; ABHD16A (BioGRID) [PMID 33961781]; ABHD4 (IntAct/BioGRID) [PMID 32296183]; ACSF2 (IntAct/BioGRID) [PMID 21516116, 25416956, 31515488, 32296183]; ACSM1 (IntAct/BioGRID) [PMID 32296183]; AGPAT3 (BioGRID) [PMID 33961781]; AGPAT4 (BioGRID) [PMID 33961781]; ALDH18A1 (IntAct/BioGRID) [PMID 25416956]; ALG10 (BioGRID) [PMID 33961781]; ALG3 (BioGRID) [PMID 33961781]; ALG8 (BioGRID) [PMID 33961781]; APOA1 (IntAct/BioGRID) [PMID 25416956, 25910212, 32296183]; APOA4 (IntAct/BioGRID) [PMID 32296183]; APOA5 (IntAct/BioGRID) [PMID 32296183]; AQP6 (IntAct/BioGRID) [PMID 32296183]; ARFIP1 (IntAct/BioGRID) [PMID 32296183]; ARFIP2 (IntAct/BioGRID) [PMID 32296183]; ARL6IP5 (BioGRID) [PMID 33961781]; ARMC9 (IntAct/BioGRID) [PMID 25416956]; ATL2 (BioGRID) [PMID 33961781].
CMTM5 interacts with ATP13A3 (BioGRID) [PMID 33961781]; ATP2B2 (BioGRID) [PMID 33961781]; B2M (IntAct) [PMID 20064372]; B3GAT3 (BioGRID) [PMID 25416956]; BIK (IntAct/BioGRID) [PMID 32296183]; BNIP3 (IntAct/BioGRID) [PMID 32296183]; BRI3BP (BioGRID) [PMID 33961781]; CAPNS2 (IntAct/BioGRID) [PMID 32296183]; CCDC51 (BioGRID) [PMID 33961781]; CD160 (IntAct/BioGRID) [PMID 32296183]; CD40 (IntAct/BioGRID) [PMID 32296183]; CD79A (IntAct/BioGRID) [PMID 32296183]; CDS1 (BioGRID) [PMID 33961781]; CERS5 (BioGRID) [PMID 33961781]; CHPT1 (BioGRID) [PMID 33961781]; CIB1 (BioGRID) [PMID 33961781]; CLDN7 (IntAct/BioGRID) [PMID 32296183]; COP1 (BioGRID) [PMID 33961781]; COQ8A (IntAct/BioGRID) [PMID 25910212, 32296183]; CPLX1 (IntAct/BioGRID) [PMID 24722188]; CPLX4 (IntAct/BioGRID) [PMID 32296183]; CPT1A (BioGRID) [PMID 33961781]; CREB3 (IntAct/BioGRID) [PMID 21516116]; CYP1A1 (IntAct/BioGRID) [PMID 25416956, 25910212]; DDA1 (IntAct/BioGRID) [PMID 25416956, 32296183].
CMTM5 interacts with DGAT1 (BioGRID) [PMID 33961781]; DHRSX (IntAct/BioGRID) [PMID 32296183]; DNAJC25 (BioGRID) [PMID 33961781]; ECPAS (IntAct/BioGRID) [PMID 25416956, 32296183]; ELOVL4 (IntAct/BioGRID) [PMID 32296183]; EMP3 (IntAct) [PMID 30614533]; ERGIC3 (IntAct/BioGRID) [PMID 32296183]; FAM114A1 (IntAct/BioGRID) [PMID 25416956, 32296183]; FAM3C (BioGRID) [PMID 33961781]; FAR2 (BioGRID) [PMID 33961781]; FARS2 (IntAct/BioGRID) [PMID 25416956, 32296183]; FCGR2A (IntAct/BioGRID) [PMID 32296183]; FCRL3 (IntAct/BioGRID) [PMID 32296183]; FERMT2 (IntAct/BioGRID) [PMID 21516116]; FFAR2 (IntAct/BioGRID) [PMID 32296183]; FITM2 (BioGRID) [PMID 33961781]; FLVCR1 (BioGRID) [PMID 33961781]; FNDC9 (IntAct/BioGRID) [PMID 32296183]; FUNDC2 (BioGRID) [PMID 33961781]; GAD1 (IntAct/BioGRID) [PMID 21516116, 25416956, 26871637, 32296183]; GAD2 (IntAct/BioGRID) [PMID 25416956, 32296183]; GGCX (BioGRID) [PMID 33961781]; GJB1 (IntAct/BioGRID) [PMID 32296183]; GLTP (IntAct/BioGRID) [PMID 21516116, 25416956, 31515488]; GPAT3 (BioGRID) [PMID 33961781].
CMTM5 interacts with GPAT4 (BioGRID) [PMID 33961781]; GPR89A (BioGRID) [PMID 33961781]; GPR89B (BioGRID) [PMID 33961781]; GPX8 (IntAct/BioGRID) [PMID 32296183]; GTF3C1 (IntAct/BioGRID) [PMID 25416956]; HNRNPK (IntAct/BioGRID) [PMID 21516116]; HSD17B13 (IntAct/BioGRID) [PMID 32296183]; HSDL1 (BioGRID) [PMID 33961781]; JAGN1 (IntAct/BioGRID) [PMID 32296183]; JOSD2 (IntAct/BioGRID) [PMID 32296183]; KASH5 (IntAct/BioGRID) [PMID 32296183]; KCNJ6 (IntAct/BioGRID) [PMID 32296183]; KCNK5 (IntAct/BioGRID) [PMID 32296183]; KIR2DS2 (BioGRID) [PMID 32296183]; KIR3DL3 (IntAct/BioGRID) [PMID 32296183]; LCLAT1 (BioGRID) [PMID 33961781]; LEUTX (IntAct/BioGRID) [PMID 32296183]; LMBR1 (BioGRID) [PMID 33961781]; LMBRD2 (BioGRID) [PMID 33961781]; LMNA (BioGRID) [PMID 24623722]; LMO2 (IntAct/BioGRID) [PMID 25416956]; LNX1 (IntAct/BioGRID) [PMID 32296183]; LPCAT3 (BioGRID) [PMID 33961781]; LRRC4C (IntAct/BioGRID) [PMID 32296183]; LRRC59 (IntAct/BioGRID) [PMID 32296183].
CMTM5 interacts with LRRC8A (BioGRID) [PMID 33961781]; MCEE (IntAct/BioGRID) [PMID 25416956, 25910212, 31515488, 32296183]; MCEMP1 (IntAct/BioGRID) [PMID 32296183]; MCFD2 (IntAct/BioGRID) [PMID 32296183]; MEOX2 (BioGRID) [PMID 32296183]; MFF (IntAct/BioGRID) [PMID 32296183]; MFSD8 (BioGRID) [PMID 33961781]; MGST3 (IntAct/BioGRID) [PMID 32296183]; MIEF1 (IntAct/BioGRID) [PMID 32296183]; MRM1 (IntAct/BioGRID) [PMID 32296183]; MRRF (IntAct/BioGRID) [PMID 32296183]; MTERF3 (IntAct/BioGRID) [PMID 25416956, 32296183]; MTIF3 (IntAct/BioGRID) [PMID 32296183]; MYG1 (IntAct/BioGRID) [PMID 25416956, 31515488, 32296183]; NCAPG (BioGRID) [PMID 33961781]; NDC1 (BioGRID) [PMID 33961781]; NDRG4 (IntAct/BioGRID) [PMID 25416956, 26871637, 32296183]; NFU1 (IntAct/BioGRID) [PMID 32296183]; NTAQ1 (IntAct/BioGRID) [PMID 32296183]; NUP35 (BioGRID) [PMID 33961781]; PBX3 (IntAct/BioGRID) [PMID 32296183]; PCNA (IntAct/BioGRID) [PMID 32296183]; PGAP4 (BioGRID) [PMID 33961781]; PGAP6 (BioGRID) [PMID 33961781]; PIEZO1 (BioGRID) [PMID 33961781].
CMTM5 interacts with PIGG (BioGRID) [PMID 33961781]; PIGM (BioGRID) [PMID 33961781]; PIGN (BioGRID) [PMID 33961781]; PIGO (BioGRID) [PMID 33961781]; PIGU (BioGRID) [PMID 33961781]; PIMREG (IntAct/BioGRID) [PMID 26871637]; PITPNC1 (IntAct/BioGRID) [PMID 25416956, 32296183]; PLIN3 (IntAct/BioGRID) [PMID 25416956, 32296183]; PLSCR1 (BioGRID) [PMID 33961781]; PNPO (IntAct/BioGRID) [PMID 25910212]; POLL (IntAct/BioGRID) [PMID 32296183]; PPIF (IntAct/BioGRID) [PMID 25416956]; PPP2R3C (IntAct/BioGRID) [PMID 25416956]; PSCA (BioGRID) [PMID 32296183]; PTPN9 (IntAct/BioGRID) [PMID 21516116, 25416956, 32296183]; PXMP2 (BioGRID) [PMID 33961781]; RABAC1 (BioGRID) [PMID 33961781]; RBFA (IntAct/BioGRID) [PMID 25416956, 32296183]; REEP2 (IntAct/BioGRID) [PMID 32296183]; REEP4 (BioGRID) [PMID 33961781]; REEP5 (BioGRID) [PMID 33961781]; REEP6 (BioGRID) [PMID 33961781]; RETREG3 (IntAct/BioGRID) [PMID 32296183, 33961781]; RHBDD1 (IntAct/BioGRID) [PMID 32296183]; RMDN2 (IntAct/BioGRID) [PMID 25416956, 32296183].
CMTM5 interacts with RNF139 (BioGRID) [PMID 33961781]; RNF185 (IntAct/BioGRID) [PMID 25416956]; RRAGC (BioGRID) [PMID 33961781]; RSRC2 (IntAct/BioGRID) [PMID 25416956, 32296183]; RTN2 (BioGRID) [PMID 33961781]; RTN4 (BioGRID) [PMID 33961781]; RUSF1 (IntAct/BioGRID) [PMID 32296183]; SAR1A (IntAct/BioGRID) [PMID 32296183]; SC5D (BioGRID) [PMID 33961781]; SCAP (BioGRID) [PMID 33961781]; SCARA5 (IntAct/BioGRID) [PMID 32296183]; SDCBP (IntAct/BioGRID) [PMID 25416956, 32296183]; SERINC1 (BioGRID) [PMID 33961781]; SGCB (IntAct/BioGRID) [PMID 32296183]; SH3GL1 (IntAct/BioGRID) [PMID 32296183]; SH3GLB1 (IntAct/BioGRID) [PMID 25416956, 32296183]; SHMT2 (IntAct/BioGRID) [PMID 25416956, 26871637, 29892012]; SLC10A6 (IntAct/BioGRID) [PMID 32296183]; SLC15A4 (BioGRID) [PMID 33961781]; SLC18A2 (IntAct/BioGRID) [PMID 32296183]; SLC19A2 (BioGRID) [PMID 33961781]; SLC23A2 (BioGRID) [PMID 33961781]; SLC25A17 (BioGRID) [PMID 33961781]; SLC30A4 (IntAct/BioGRID) [PMID 32296183]; SLC35B2 (BioGRID) [PMID 33961781].
CMTM5 interacts with SLC35C2 (IntAct/BioGRID) [PMID 32296183]; SLC35F2 (BioGRID) [PMID 33961781]; SLC44A1 (BioGRID) [PMID 33961781]; SLC4A2 (BioGRID) [PMID 33961781]; SLC5A3 (BioGRID) [PMID 33961781]; SLC6A8 (BioGRID) [PMID 33961781]; SLC7A14 (IntAct/BioGRID) [PMID 32296183]; SLC7A2 (BioGRID) [PMID 33961781]; SLC7A3 (BioGRID) [PMID 33961781]; SLC9A6 (BioGRID) [PMID 33961781]; SMAD5 (BioGRID) [PMID 33961781]; SNX1 (IntAct/BioGRID) [PMID 21516116, 25416956, 32296183]; SNX14 (BioGRID) [PMID 33961781]; SPATA8 (IntAct/BioGRID) [PMID 25416956]; SPG21 (IntAct/BioGRID) [PMID 25416956, 32296183]; SSX3 (IntAct/BioGRID) [PMID 25416956, 32296183]; SSX5 (IntAct/BioGRID) [PMID 32296183]; STING1 (IntAct/BioGRID) [PMID 32296183]; STOM (IntAct/BioGRID) [PMID 32296183]; SUCLA2 (IntAct/BioGRID) [PMID 25416956, 26871637, 32296183]; SUN1 (BioGRID) [PMID 33961781]; SYNE4 (IntAct/BioGRID) [PMID 25416956]; SYNGR1 (BioGRID) [PMID 33961781]; SYNGR2 (BioGRID) [PMID 33961781]; SYT16 (IntAct/BioGRID) [PMID 32296183].
CMTM5 interacts with TAP1 (BioGRID) [PMID 33961781]; TAP2 (BioGRID) [PMID 33961781]; TBRG4 (IntAct/BioGRID) [PMID 32296183]; THAP4 (IntAct/BioGRID) [PMID 32296183]; TIMM44 (IntAct/BioGRID) [PMID 25416956, 25910212]; TLCD2 (BioGRID) [PMID 33961781]; TLCD4 (IntAct/BioGRID) [PMID 32296183, 33961781]; TMED8 (IntAct/BioGRID) [PMID 32296183]; TMEM120B (BioGRID) [PMID 33961781]; TMEM139 (IntAct/BioGRID) [PMID 32296183]; TMEM14B (IntAct/BioGRID) [PMID 32296183]; TMEM161B (BioGRID) [PMID 33961781]; TMEM186 (BioGRID) [PMID 33961781]; TMEM245 (BioGRID) [PMID 33961781]; TMEM35A (IntAct/BioGRID) [PMID 32296183]; TMEM39B (BioGRID) [PMID 33961781]; TMEM43 (BioGRID) [PMID 33961781]; TMEM63B (BioGRID) [PMID 33961781]; TMEM68 (BioGRID) [PMID 33961781]; TMEM80 (IntAct/BioGRID) [PMID 32296183]; TMF1 (IntAct/BioGRID) [PMID 32296183]; TPCN1 (BioGRID) [PMID 33961781]; TPD52L3 (IntAct/BioGRID) [PMID 21516116, 25416956]; TSPAN31 (IntAct/BioGRID) [PMID 32296183]; TTPA (IntAct/BioGRID) [PMID 25416956, 32296183].
CMTM5 interacts with TUBB (IntAct/BioGRID) [PMID 25416956]; TUFM (IntAct/BioGRID) [PMID 25416956, 25910212, 32296183]; UNC93B1 (BioGRID) [PMID 33961781]; UQCC1 (BioGRID) [PMID 33961781]; USP24 (BioGRID) [PMID 33961781]; UXS1 (BioGRID) [PMID 33961781]; VARS2 (IntAct/BioGRID) [PMID 25416956]; VEZT (BioGRID) [PMID 33961781]; VMP1 (BioGRID) [PMID 33961781]; WFS1 (BioGRID) [PMID 33961781]; YIPF3 (BioGRID) [PMID 33961781]; ZNF391 (BioGRID) [PMID 25416956]; ZNF599 (IntAct/BioGRID) [PMID 21516116].